Organism: Escherichia coli K-12
Source: Gene Ontology annotations
Aspect: biological process
Evidence codes: IBA biological aspect of ancestor; IDA direct assay; IEA electronic annotation; IMP mutant phenotype

Genes annotated directly (7):
- zwf (NADP(+)-dependent glucose-6-phosphate dehydrogenase): acts upstream of or within, IMP PMID:14645264 | involved in, IEA; IBA
- gapA (glyceraldehyde-3-phosphate dehydrogenase A): involved in, IEA
- yihR (putative sulfoquinovose mutarotase YihR): involved in, IBA
- yphB (putative aldose 1-epimerase YphB): involved in, IBA
- epd (D-erythrose-4-phosphate dehydrogenase): acts upstream of or within, IDA PMID:9182530 | involved in, IBA
- galM (galactose-1-epimerase): involved in, IBA
- aceK (isocitrate dehydrogenase kinase/phosphatase): involved in, IEA

Further genes annotated to more specific terms (32):
- hyfB (hydrogenase 4 component B)
- sdaA (L-serine deaminase I)
- agp (glucose-1-phosphatase)
- glpX (fructose-1,6-bisphosphatase 2)
- hycE (hydrogenase 3 large subunit)
- ppc (phosphoenolpyruvate carboxylase)
- pck (phosphoenolpyruvate carboxykinase (ATP))
- fbp (fructose-1,6-bisphosphatase 1)
- hyfF (hydrogenase 4 component F)
- hycF (hydrogenase 3)
- hyfG (hydrogenase 4 catalytic subunit HyfG)
- hyfE (hydrogenase 4 component E)
- fbaA (fructose-bisphosphate aldolase class II)
- pgi (glucose-6-phosphate isomerase)
- hycB (hydrogenase 3)
- pfkA (6-phosphofructokinase 1)
- maeA (malate dehydrogenase (oxaloacetate-decarboxylating))
- hyfD (hydrogenase 4 component D)
- pgk (phosphoglycerate kinase)
- gpmA (2,3-bisphosphoglycerate-dependent phosphoglycerate mutase)
- hycD (hydrogenase 3 membrane subunit HycD)
- hycC (hydrogenase 3 membrane subunit HycC)
- tpiA (triose-phosphate isomerase)
- yggF (fructose 1,6-bisphosphatase YggF)
- sdaB (L-serine deaminase II)
- tdcG (L-serine deaminase III)
- gcd
- gpmM (2,3-bisphosphoglycerate-independent phosphoglycerate mutase)
- fdhF (formate dehydrogenase H)
- ppsA (phosphoenolpyruvate synthetase)
- hycG (hydrogenase 3)
- hyfC (hydrogenase 4 component C)

GO term: glucose metabolic process
The chemical reactions and pathways involving glucose, the aldohexose gluco-hexose. D-glucose is dextrorotatory and is sometimes known as dextrose; it is an important source of energy for living organisms and is found free as well as combined in homo- and hetero-oligosaccharides and polysaccharides.
Identifier: GO:0006006
Synonyms: cellular glucose metabolic process; glucose metabolism
Parent terms: is a hexose metabolic process
Child terms with annotated genes: glucose catabolic process (18); gluconeogenesis (15)
